Factor: CDK9 (cyclin dependent kinase 9) (part 6 of 10)
Species: Homo sapiens
Database: GTRD 20.06
Method: at least one ChIP-seq meta-cluster of the factor in the promoter, -1000 to +100 bp from the transcription start site

Bound genes, continued:
SOX11, KATNB1, AC012181.2, ENSG00000251279, TANC1, COPZ2, WBP2NL, ST3GAL5, ENSG00000267699, AGPAT4, DDX19A-DT, NAT10, TMLHE, H1-4, LOC107986277, RNF14, AQP4-AS1, HLTF, PROCR, KIF19, ZNF552, CAMSAP1, AL136131.3, AC073487.1, EXOSC3,
PPP1R2B, RN7SKP46, SCTR, VAPB, CFAP99, SNORA74D, ARL6, AL645939.4, SRL, ENSG00000188850, CHRNB1, EBP, BASP1-AS1, ENSG00000225039, FAM107A, DCAF4, CIMAP1C, SCAP, AC037487.1, LOC124903670, CENPL, IST1, CNOT3, ENSG00000228897, CCDC159,
CAP1P2, TMC7, TRBV27, SPMAP2, COL14A1, STEAP1, CSRNP1, DNAJC5, PRELID1P1, TPM3P9, CYP2U1-AS1, ENSG00000214009, RAB10, SKA3, UBE2Q2P6, GRAMD1C, MLLT10, RTEL1-TNFRSF6B, TRBV5-6, AGT, SPTY2D1, RELL2, ZNF287, ENSG00000239899, AC023481.1,
AP2A2, MRPL53, BOLA1, AC104640.1, SOBP, SNHG28, OPRD1, RFK, DPH2, AC093484.2, ZNF394, MIR4746, ZFTRAF1, MED9, TEP1, AC130371.2, ZIC4, TRBJ2-6, DNAJB5-DT, CYLD, ENSG00000268083, LINC00304, PHYHIP, NRSN2, GTF2F2P2,
ENSG00000213076, RPL35A, AP001269.4, AL161785.2, ITGAV, RNA5SP283, CEPT1, THAP12P3, BRINP2, SLC12A7, ENSG00000269019, MESTIT1, ZNF189, LINC01852, RHOXF1-AS1, AC016876.3, SNED1, ENSG00000215156, ENSG00000142539, ENSG00000267550, IL17C, PHF24, AC131274.4, MORN1, SNHG20,
SAMD15, ZNF90, TRIM58, ENSG00000249017, AP003476.1, SMARCAD1, ENSG00000235371, AC118755.2, ONECUT2, FOXQ1, SLC12A5-AS1, INSIG1, ZSCAN32, AC073896.4, ENSG00000272896, ENSG00000261431, RN7SL520P, ENSG00000237784, TMEM106B, SCO2, AC012615.5, FCRL3-AS1, COQ4, CFAP97D2, CH25H,
ENSG00000250343, ENSG00000271149, NEFM, ENSG00000258290, AP006259.1, ENSG00000274874, LOC105375826, GGCX, ENSG00000236617, AL138966.2, LINC01986, AL109614.1, ENSG00000226976, RSRC2, MYCNOS, SKP1, NUCB1, ENSG00000260350, ENSG00000228259, AC010198.1, SMC4, ASTILCS, RNF141, PRR7, AC084876.1,
RPS3AP18, BRAT1, GPT, IRAG1, OXCT1, ENSG00000219391, ZMYM2, ENSG00000266076, H2AJ, SEMA4B, NTMT1, GCSH, ENSG00000133808, SLC25A1P5, ENSG00000280014, ELMO3, PLIN2, BUD31, SERGEF, CFAP20, PECR, EFCAB11, RNF121, DDX19A, ADGRB2,
RNU6-951P, AL512625.2, ZNF589, EDAR, SFTPA2, SP7, IDO1, ENSG00000270761, PSMA7, WDR97, SPPL3, GLB1L, ENSG00000231392, FAM90A10P, ARHGEF6, MIR4744, ZMYND12, ENSG00000243832, MIR4306, MXI1, EXOC5, CCDC33-AS1, SSX2IP, ENSG00000248993, ENSG00000121388,
TLE1, AL512598.1, GALC, MOB3A, HAUS7, DCAF5, CLDN9, ENSG00000221961, DISP1, POLR2F-AS1, NECAP1, RUSC1, ENSG00000228835, VEGFC, ENSG00000237301, AAMP, NMNAT1, WEE2-AS1, ANAPC16, LYAR, JMY, RANBP10, SUGT1, ATP13A1, TRIM14,
LINC02268, CECR3, CNKSR2, PRAG1, NPHS1, DNAJB8, RDH13, LRRC78P, LOC124909446, FOSB, CRYBB1, SACK1D, MAPK11, PDRG1, CPM, ENSG00000235032, BRAF, MCM5, GPR137, RFX4, ENSG00000259130, RPL36, ALAD, ZNF688, AC005759.1,
GTF2E2, EML2-AS1, ENOX2, ABCD2, ENSG00000274396, STX18, OR8I2, ADPRS, MCUB, ENSG00000280308, FAM225A, ZNF475, ENSG00000233547, LINC01411, PUM1, ENSG00000234771, ALDH16A1, TIMM29, LINC02870, NARS2, HORMAD2-AS1, IL22RA1, PDS5B, FGD4, ENSG00000243300,
TCF19, SEL1L2, RAB7B, ENSG00000248159, TPH2, AC239868.3, ENSG00000253483, DDX11-AS1, LINC00462, AC048383.1, LOC124903629, SMARCD3, LOC101928335, SFXN1, TCAIM, LLPH, ENSG00000178636, B3GNTL1P2, LINC00550, NCBP3, TMEM190, AC007495.1, EN2-DT, ENSG00000261220, ZNF432,
ENSG00000237810, BTN3A2, USP5, EID2B, SNAP25, CCDC88C-DT, WFDC3, HCG9, FAM237B, STAG3L3, LTAP1, ZNF511-PRAP1, ULBP3, GH2, MEIS1-AS2, ADNP2, MINDY2, ANKRD22, SLC40A1, ENSG00000249129, MAN2A2, TMEM126B, TATDN3, TMEM123, LRRC32,
GPR68, ZFYVE1, POTEA, LINC01376, LINC02055, ENSG00000258376, ENSG00000226523, MAP4K1-AS1, RN7SL371P, AC007193.1, VPS35L, ENSG00000279724, AC097461.1, ZNF724, SUCO, ZBED4, ENO1-AS1, MXRA5, ADRA1B, RHOT1P1, TAB1, AP001972.4, LYSMD1, ENSG00000223595, TMEM250,
ENSG00000267552, PDCL2, KBTBD11-AS1, AFG1L, FAM86DP, PRKCQ, HECW1, SIGLEC11, POLR2L, MIR26A1, DAPP1, ENSG00000228525, RIC3-DT, SLC38A6, FBXL15, ZSWIM7, ENSG00000251151, ENSG00000177173, SH3GL1P1, AF186192.3, AF001548.1, CPVL, ENSG00000247735, GPR17, YBEY,
ATP6V1F, WASHC2A, POLG, MAMDC4, MELTF-AS1, SEMA4A, MAP3K2, GOLPH3L, MTO1, CREM, LINC02920, RBL1, CACNB1, ENSG00000220583, INPP5K, ENSG00000253455, PNPO, ENSG00000272446, LOC107985213, CYP27A1, CLCNKB, AC093010.2, PPP2CB, POLR2C, HRGP1,
HGSNAT, NKX6-2, ENSG00000233247, KRTAP5-5, LOC102724877, ENSG00000223519, ENSG00000249740, ENSG00000259251, ENSG00000228801, RNU1-31P, GLIDR, AL022313.2, ITGA1, NRG2, ORAI2, PCNX1, ENSG00000214973, H2BC20P, RPP21, ATP10A, ASPHD1, AC004528.1, ANKRD36B, ENSG00000232736, AC021188.1,
AC110597.1, ATR, INKA2-AS1, ENSG00000230865, VAT1L, ENSG00000249359, NCAM1, AC135048.3, MAP2K3, ENSG00000277465, SOX2-OT, ME3, WDR70, ENSG00000229931, ENSG00000266933, MICAL2, PHC1, AP002336.1, LOC102724594, ENSG00000187812, ZNF292, FAR2P3, NHLRC4, ENSG00000259461, MGAT4D,
FASTKD2, DNAH1, ATPSCKMT, ATN1, CMTM3, ACACA, SETX, PRMT5-DT, SAXO3, WDR49, INVS, FBXL20, ZBTB8A, LINC02090, CD200R1, AC016738.1, AJUBA, SLC12A6, CARS1, ENSG00000220804, PPIAP51, ELAVL2, HLA-J, PEDS1, ENSG00000282501,
NME7, ZZEF1, NUB1, SYCE1L, FAM9B, ENSG00000169093, OCSTAMP, SLC41A3, ENSG00000267280, RHBDD1, PPM1M, CCDC112, EEF2, CBY2, PARP2, MIR4487, LRRFIP1, TEX28, SNORA10, CLEC4C, SLC16A3, RNA5SP393, PTH, LOC124902280, LOC124906380,
ENSG00000167774, BARX1-DT, RPL7P1, TMEM131, MARCHF10, AP3S2, TYRO3, POLA1, NCR3, MCAM, MIR153-1, CHAC2, KY, SLC26A1, C11orf68, ERVMER34-1, SNORD115-1, AL807740.1, MYO5A, SMYD3, TMEM139, MOB1A, ENSG00000260249, SNORD12, ENSG00000219565,
AL020996.1, MYL6B-AS1, POU4F2, ENSG00000228236, MIR3154, GDF3, ENSG00000260213, FLJ12825, ENSG00000281273, AL133372.3, AL392172.1, PSMB10, AC008736.2, OR52W1, AP005482.2, EN2, ZNF444, ENSG00000281010, LOC100131041, PLAAT5, LLPH-DT, AC079612.2, UBL3, CKS1B, ENSG00000257520,
EVI5, CAMK2N2, MIR4458HG, ENSG00000227854, AC016773.1, IGLL5, ISOC1, CISTR, ENSG00000229367, PCBD1, KCNA6-AS1, NAMPT-AS1, TMEM259, FMN2, BTG4, AC040914.1, AL360181.1, LNCEGFL7OS, COPG2, ENPP7P4, DHCR24, NAXE, NUDT13, LOC100129527, CCN4,
IGHD5-24, ENSG00000234678, TOR4A, USP9X, SNORA48, ENSG00000215146, JMJD8, MGRN1, ENSG00000237138, DYNC1LI2-DT, SLC39A10, REPIN1-AS1, CLK2, USP15, PHOSPHO2, SNORA17B, AL138767.1, ATP4B, ENSG00000255581, AC025278.1, LINC01586, PGM5P2, PDCD2, IFI30, ARPC1B,
NRXN2, MAGOH, AC005920.4, CCNJ, PCDHA11, SLC1A7, CCDC78, STRN3, RBPJL, POPDC1-AS1, ENSG00000226239, LINC01348, ENSG00000236021, KRT8P3, ZSWIM5, DLG1, RELT, ANTKMT, PRUNE1, SLC48A1, CAPZA2, SGCB, STAT4, ENSG00000274173, ZNF470-DT,
TAF9B, RAD17, MIR4289, ENSG00000227962, VCPKMT, CCDC160, MELTF, UBE2I, TMEM17, ENSG00000241532, SPACA9, NUP133, GK5, THG1L, MIR6760, C10orf67-AS1, PRDX3, ICAM1, DDHD1-DT, BMP6, CHMP4A, SLC4A8, ENSG00000231547, BCAN, SAFB2,
IQCE, VTRNA1-2, ZNF124, ENSG00000279237, TRBV19, GRB14, AC138123.1, TAL1, CD93, ENSG00000280050, ENSG00000236869, PPP2R3A, AC034198.2, KBTBD3, PRKRIP1, MT-TT, AC044849.1, BTG1, ENSG00000253688, SLC25A16, TRBV12-2, CERCAM, PKHD1L1, MGAT4EP, IGKV2-30,
ENSG00000279778, UBOX5, ZGLP1, CDC6, ZFP62, KRTAP6-1, MIR4538, ENSG00000215512, SLC9A1, USP2-AS1, LOC105371773, TLCD3B, SYDE2, ACAD8, STIM2-AS1, TMEM164, GLIS3, MAZ, PCNA, ENSG00000264148, CCDC198, LOC101929657, SPSB3, RFPL2, SNORD63,
LOC105372558, AJM1, DNAJA2, TOP1, ENSG00000118976, CNTN4, CDC42EP1, BCL2L12, ENSG00000234060, RNPC3, ATP8A1, ENSG00000262587, ZNF235, PRPF39, SWI5, LIMK1, OR7E47P, CHRD, RNU6ATAC34P, CELF4, RBM27, ENSG00000270775, C2orf72, CTNNBIP1, RALGDS,
ENSG00000203395, AC012363.2, SLC2A12, BTBD1, GALNT2, RNU7-38P, ZNF226, CADPS, TRIM26, AC008914.1, NFE2L2, IFIT3, AC138028.3, MIR5708, MIR8077, LZTS1, ENSG00000236053, INO80E, PTCRA, MTMR3, ELOVL5, MIR5584, LOC105376713, ZNF605, RPS9,
PNO1, ENSG00000255144, AC053503.5, SCML1, RTL6, ENSG00000256950, VSX1, MIPOL1, RN7SL322P, LOC101928093, DYNC2I2, ENSG00000261299, TSR3, LYRM9, PPM1F, SRXN1, KIF23, CCDC3, MCOLN3, ENSG00000266302, SNAPC4, ARID3B, UNG, KICS2, LINC01520,
LOC105376892, GUCA2B, TNS3, TRGV9, ICE2, SLC29A1, NEFH, LINC01126, IGKV4-1, SPATA41, ZNF280B, SLC9A9, THTPA, RPL15P11, EIF3A, AC090398.1, ENSG00000273004, ACLY, AC021594.2, ENSG00000257941, AC087289.5, IRAK1BP1, NRROS, ENSG00000280023, NADK2,
CDSN, CMTM8, MIR155HG, ENSG00000279029, ZIC1, AL499627.2, AP5S1, SETBP1, NAA10, MIR133A1HG, ZNF711, COL13A1, UXS1, MTMR7, C5orf24, TFDP2, CCDC125, MAPRE2, ENSG00000274316, ENSG00000272897, CACNA1E, PSTK, ZFAS1, ATXN2, OR6P1,
TMEM183AP2, PHACTR2, ENSG00000237517, NTRK3, AC020978.4, PLCE1, KRTAP1-3, RMI2, ENSG00000277496, ENSG00000279711, ARFGAP2, AL442638.1, ATP5F1C, SRSF1, OIP5, ATF7-NPFF, ZNRF2, LOC100287808, ENSG00000266445, RNU6-1126P, WT1, OR7E156P, MICU1, LILRA6, SGPP1,
AC110058.1, PRKAR1B-AS2, CACNG2, ENSG00000259349, VPS18, GOLGA7B, ARFIP1, LOC124900323, FXR1, ZFYVE19, NEU1, PPP2R3B, CRY1, PPFIA1, MIR3919, RHOXF1P2, ARGLU1, ENSG00000255330, ENSG00000256237, ADM5, PNPLA7, KIF15, NRBF2, MIR4435-2HG, GHR,
RPS18P3, RETREG1, APP, CACTIN-AS1, PMEL, ENSG00000279430, LHFPL3, SNORD114-28, YIPF2, AC093734.1, LRRC34P2, KIAA1143, GABRG3, INTS15, TC2N, ZNF425, GHSR, CHST2, EIF4E3, AC022706.1, BICD1-AS1, DIS3, LAMC3, TRANK1, ENSG00000270562,
PKN3, VMA21, ENSG00000225063, LINC01479, ACTMAP, ENSG00000250339, AC009511.1, TRAF3IP2-AS1, ZFP36, TAF8, GUK1, ENSG00000235323, SPIN2B, AL137009.1, PCYT1B, SEPTIN7-DT, MIR3143, PIP5KL1, PPM1D, MORC2-AS1, GNA14, MIR298, NIF3L1, SLC1A3, ICMT,
OGFOD1, AC098934.4, C9orf40, ENSG00000267706, DNAH2, TNNC2, PPP1R27, EFR3A, ZNF793-AS1, SNTA1, TFIP11, GLI4, HLA-DPB1, HMGB3P6, ENSG00000271581, AC104662.2, JUN, TRAPPC3, CFAP144, ENSG00000280137, HSPA5P1, DLEU1-AS1, CFAP97, PEAK1, PLEKHN1,
ENSG00000279491, PITPNM1, RPUSD1, ENSG00000232486, LTB4R, SMIM14, TOMM20L, DEGS1, PPP1CC, ENSG00000255513, AC087893.2, ZMYM5, BSCL2, PRSS22, PSMB7, FBP1, NEMF, MIA2, AC009464.1, ENSG00000272980, FPR2, ARFGAP1, LINC00685, ENSG00000231648, AP006621.4,
AL592295.4, HINT1, MIR4526, PHYHD1, NFIX, IGFLR1, AC009065.5, WFDC21P, LUC7L2, JRK, CEP164, AC074099.1, ENSG00000249249, CSNK1G2-AS1, ARID5B, GM2A, MIR1322, RPSAP49, EIF5A, LOC105369329, SOX6, ENSG00000215447, CFAP96, ATRAID, HNMT,
GBX2-AS1, LTO1, TOX4, LRRTM3, ENSG00000260479, SLC7A11, NUP50-DT, AC097358.2, ENSG00000250762, SLC39A7, BRF2, ENSG00000261453, AC133919.1, NKAPP1, TOX2, RPL18A, HCG18, CGAS, ENSG00000248538, AP001437.1, FMO5, FAM169A, RAB1B, BORCS7, MT1G,
CTDP1-DT, TMEM167A, ENSG00000225446, ADSS1, ALG12, PINLYP, LINC00297, MRPL17, FNDC5, FMNL3, JMJD6, CTHRC1, GTF2F2, FGF1, ENSG00000223475, CDA, TNNT1, ZCCHC24, PSMA3-AS1, ADGRB1, GFRA3, LONRF3, ENSG00000263958, ENSG00000228044, GADL1,
PJVK, NOL12, TNKS2-DT, CLEC4OP, ATP11B, AC073626.1, FAM161A, ENSG00000226912, CACUL1, ENSG00000230526, ENSG00000255054, INTS1, ENSG00000267001, PCDHGA12, AC137590.2, DAB2IP, FREM1, SEMA5B, TSEN34, LINC02352, TMEM209, RN7SKP223, ENSG00000240050, NPAS3, ZNF253,
GTPBP1, PIK3CD-AS1, FZD1, DSN1, ZNF76, TSLIG2, AC138904.3, PTPN4, CCDC191, GNL1, CNEP1R1, FOXC2, GRIA2, FECH, RAB11FIP5, ATP6V0D1, H2BC4, AC127459.1, EMID1, MIR6515, EID2, ENSG00000267778, RSPH3, ENSG00000205464, PRPF40A,
EXTL2, AC124784.1, DHX32, ZNF700, YEATS2, SLC16A14, ENSG00000270610, LINC01826, CLUHP5, ETV7, ADGRE5, TIAM1-AS1, STAM2, GARIN5B, PFKFB2, SNX25P1, WNT2B, GDF11, SRP9, GPR158, SNORA50C, LENG8-AS1, CYB5R1, EEF2K, AC087292.1,
CRAT37, FBLIM1, TBX5, TCF7L1, RNF170, HDX, SLC25A10, YJEFN3, GPR27, AC017104.3, GPR78, YPEL1, GTF2H1, TMEM178B, FAM78B, KCNA4, LINC02074, KLHL13, CDC16, ENTPD3-AS1, ENSG00000248161, SLC22A16, LMX1B-DT, AC132938.1, SFRP1,
AL592494.2, FIBIN, MTHFSD, USP3, EYS, TERB1, ELAC2, AADACP1, NIFK, NRAS, ENSG00000254929, EPOR, CALCA, COA5, C2orf42, ENSG00000269118, MIR26B, NUDT16L1, PDE7B, XPO5, ENSG00000275527, OR5H14, SMDT1, ENSG00000261804, GFPT1,
CDC14B, MYBPH, ENSG00000270344, PCDHAC2, AC027031.2, PPIE, MGMT, ENSG00000280277, RIBC2, CAMSAP2, VEGFB, YIPF4, UGP2, AC109322.1, SLC38A12, AP001063.1, CARTPT, NDE1, ENSG00000255442, AC097641.2, ENSG00000277830, KCNK1, PRRC2A, TRIM11, LINC01692,
ZNF577, ADIPOR1, RAD23A, GIGYF1, ATL2, ENTREP2, GGNBP2, ABI1, ENSG00000276784, CGB7, C19orf12, GREM2, CACNB2, RN7SL36P, AVPR2, ENSG00000213344, ENSG00000223734, CTSV, AL133396.2, ABCG1, MIR4479, FANCI, TIMM9, SNORD26, SLC60A2-DT,
ZNF433, ZNF703, ENSG00000260493, TRAJ54, ENSG00000237861, WDR87, SP8, MIR7973-2, AF111169.3, MRPL20, PMVK, KLKB1, PHF1, ENSG00000233672, SPAG8, LOC105369167, AC016866.2, ENSG00000267591, RRP1, FICD, ENSG00000253102, NEUID, RNU4-26P, RNF40, MT1IP,
ENSG00000231802, PDXDC2P-NPIPB14P, TIRAP, SLC67A2, ZC3H10, DRC10, NUCB1-AS1, APOBEC3C, RNU6-89P, RASA4, AC099508.1, ENSG00000226472, SART1, DDHD2, UBXN2A, EGLN2, ENSG00000251171, HAUS4, GPX1, MIR378H, FCGR2A, LOC101929408, AC129492.2, ABCC5-AS1, CTNND2,
ARL5AP3, GLMN, ENSG00000279189, HOXA9, ZNF630, STX1A, ENSG00000267472, SLC37A3, NGFR-AS1, CKM, URGCP-MRPS24, SLFNL1, AGAP2, AC022154.1, SEMA4D, RBAK-RBAKDN, ENSG00000233673, KYAT3, NQO1-AS1, PCIF1, HAMP, FTSJ1, ZDHHC20P1, CCDC187, AADAT,
ENSG00000213149, LRRC1, ARRDC1-AS1, ENSG00000224911, SECISBP2L, CDK3, ZNF354A, NIPA1, ALOX15, AC026316.3, PGAM1, AC020910.5, DOK7, H2BC14, AL592464.1, LINC01707, ENSG00000261487, ENSG00000279250, AL513211.1, SNORD55, ENSG00000242073, ASAH2, IGSF9, FHL1, APOL3,
TMEM74, MINDY4, DALRD3, KIF4A, RPS4Y1P1, SH2D3C, WNT3, ZNF521, CDKN1C, TPRG1LP1, RAB40C, PXK, MIR4701, VAT1, TAF9, TKT, MEOX2, DONSON, IGFBP7-AS1, MPHOSPH10P1, PEX2, SAP130, QKI, ENSG00000255234, FEV,
HAGH, SDCBP2, AP001065.2, VASN, ENSG00000256248, GBGT1, ST6GALNAC2, AC242426.2, SMARCAL1, DAXX, FHIP2A, SGSM2, COPB1, LOC124905134, MIR4519, ANAPC13, KMT2E, ENSG00000226553, C6orf120, RNA5SP225, ZNF134, FUT8, NOD2, MXRA7, AC007563.2,
UBE2L6, TFIP11-DT, DCAF12, AC099398.1, TMEM95, PRKD3, FKBP1B, INKA2, EIF2A, S100A8, ZNF598, TST, ZNF273, ENSG00000219553, AC013731.1, LINC01336, SRPRA, RETN, AC103724.3, EIF2S3B, MIR6781, RNA5SP18, REV1, ENSG00000239443, NCKAP5-AS2,
CRIPTO, ENSG00000204055, DPP10, MTA1, MAPK3, MXD1, RNU7-49P, ENSG00000186301, ENSG00000282502, LINC01550, MIR4281, AC145285.2, KHNYN, CFAP97D1, EDEM2, OVOL1, PPP6R1, SESTD1, KANSL1-AS1, PGAM2, MIR6512, GPR83, SFTPB, AC011498.2, H2AC14,
SECTM1, FAM24B, LINC02367, ENSG00000168129, AXIN2, PSMD1, QRICH2, CDH22, ADGRD2, SC5D, RNVU1-2A, KCTD15, ENSG00000223419, ABHD16A, PTPA, CXCL13, ZNF454, RN7SKP126, ENSG00000231564, NBPF19, PTBP3, POP7, LOC124904642, DICER1, RPAP2,
SH3TC2-DT, ENSG00000258655, SDSL, ENSG00000249679, AOPEP, ZNF79, ENSG00000258404, MLYCD, ENSG00000224987, CDK5RAP1, SORCS2, UBE3A, RIPPLY2, EMP3, LAMTOR4, TMTC3, GCNT1, SCUBE1-AS1, ZNF283, HDAC9, ENSG00000248184, FEZF1-AS1, TCAP, ENSG00000265316, ENSG00000226767,
FZD6, TRIM9, CPAMD8, ASB14, VRTN, LARP4, NPNT, TMEM158, H2BC9, WRNIP1, TMEM156, PRSS2, ENSG00000249334, VPS54, ACADL, ANKRD37, ESRRG, SERPINB6, GPR176-DT, AIMP1, MED8, BMS1P4-AGAP5, LOC101928893, ENSG00000280852, UBTD2,
MUS81, AL161640.1, AC008799.2, SPAG7, GATA2, PDIK1L, SNORD18C, CASP9, UQCC6, UTP3, AC126768.2, TRAJ38, TBC1D22B, FPGT-TNNI3K, AC123595.2, ISLR2, ATP2C2, NEIL3, AC011466.1, MIRLET7IHG, ENSG00000250644, TTC23L-AS1, RNU4-38P, HSPB3, ENSG00000263063,
SLFN12L, TGFB1I1, SLC25A12, PRKRA, AP000424.2, ENSG00000225905, SDHC, USP41P, LOC124900535, RPL13AP18, TMEM268, ARL3, RUSF1-DT, CEACAM5, TBX10, ENSG00000234629, FNDC3B, CTCFL, ZNF775-AS1, KRTAP22-1, SLC35F2, SMAD4, LAMP3, EXOC6B, LINC01482,
ENSG00000267191, PRX, ENSG00000227201, SNN, LINC00305, ZNF429, VAV3-AS1, ENSG00000234043, LRRC4B, DEPDC7, ELMOD3, ENSG00000250400, IAH1, ENSG00000259838, TSPY26P, EIF3I, PAM, ENSG00000280649, CDC37L1, ATXN7, HEBP2, ENSG00000271889, MIR4669, SMARCD2, ENSG00000260274,
AC018926.1, MYSM1, GUCY2D, IGF1R, SSRP1, IGHEP2, ENSG00000281881, C1GALT1, NEK2, HEXB, CAMK1D, EIF4EBP1, BAK1, TRIM2, RNU6-1158P, LINC01471, USP46-DT, CD276, LYN, FRG1JP, FXYD6-FXYD2, AIF1L, ATL3, ENSG00000239911, POLR2K,
ENSG00000228709, MYL11, GCSIR, ENSG00000237528, C9orf78, PRDM8, BFSP1, ENSG00000249790, MIR3680-2, AC112693.3, GIPC2, PSMB5, RNU6-884P, ZNF559, NOP9, FAM86KP, DNAJB9, LRP8, SLC4A1AP, RGS3, ENSG00000278879, MIR4470, LOC105371279, RPS19, CD1B,
COG8, SULF2, LOC400347, TRAV17, CBLL1, AC027288.1, REXO5, CCDC192, ARIH2OS, PRSS16, ATPAF2, BMPR1A, DCLRE1A, CD80, LRP2, UCP1, CCT5, MIR8073, NUMA1, AC079610.1, AF186192.1, ENSG00000267188, ENSG00000237606, CCNJL, GIRGL,
ISG20, COX4I1, ETFBKMT, PDPN, AC004053.1, CXCL10, C19orf25, MLF2, ZNF696, RPS2P40, ENSG00000276675, BNIP3, NPY5R, COX8C, IFNA11P, AC005779.2, AC079336.1, SLC9A3, ENSG00000245750, NLRC4, FGF10-AS1, AC022762.2, RPL36AP26, CEP78, THADA,
AL031773.1, MIR193B, NXPH4, ZNF506, CDCA3P1, ENSG00000266950, MKLN1, RORB, TAC1, RNU6-559P, SYCE2, ENSG00000228953, USP29, FSTL1, RBMS3-AS3, RNU4-71P, AC019080.5, LOC105376314, ENSG00000236187, ME2, MIR4432HG, TBC1D19, TTLL6, SORBS2-AS1, P3H2-AS1,
SULT2B1, NRAP, DENND3, TBC1D24, REPS1, LSM12, UBE2V1, ENSG00000251108, SYNE1, CAMTA2, AGO3, SLC25A19, ENSG00000231881, PLA2G12A, SP140, ENSG00000214145, DHRS4, TUBB4B, AC011491.3, FKBP4, ANAPC4, PAQR5-DT, ENSG00000219682, ENSG00000212127, STAG3L5P,
MTND5P30, NDUFA8, SF3B2, AC125257.2, F2RL1, ENSG00000242440, CA7, ENSG00000250129, PPP1R13B, CRTAM, BRSK2, ADAM23, AP003031.1, RPL3L, AC022034.4, INSYN2A, DNAJC17, RABL3, NME2, AC026369.2, RRN3, MAPK10, ENSG00000271474, AC005757.1, TINCR,
ENSG00000259053, HOXB9, BPGM, SNORD10, ENSG00000267452, NFYB, ENSG00000233410, CYP2W1, CALM1, SLC1A2, ENSG00000268643, EIF3E, TNNC1, ENSG00000257390, USP37, SLC38A2-AS1, CYTH1, ZNF549, ADORA3, LOC124904795, ENSG00000238290, ENSG00000234816, MBNL2, CYP20A1, RNU6-1148P,
KNSTRN, AC068385.1, DNAJC4, OR4C7P, PPP2R2D, C6orf62, ADGRV1, PTPMT1, SYNJ2, TMED5, ELFN2, ENSG00000259784, COPS8-DT, METTL1, NFATC1, AC010319.5, RPS4XP16, GPR18, CNTD1, ENSG00000223473, ENSG00000256664, KIF20B, ENSG00000268133, C2orf68, ZNF792,
RPL35, AC118658.1, ENSG00000283283, SLC32A1, ENSG00000251516, ENSG00000266149, B4GALT4, ARL5A, DPY19L2, FLII, EFNA2, AC015849.2, CCDC92, SMCO2, CALM3, LINC02470, ATOH7, MRFAP1L1, TPMT, DLX2-DT, MTREX, LOC101929609, NKX3-1, CYP1A1, KRT33B,
CHN2, PPID, SCMH1, ENSG00000205056, BROX, FLJ40288, JAM3, LOC105376805, TUNAR, PLPP7, AP3B1, HOXC-AS2, SNCAIP, ENSG00000260778, TCN2, IFNAR2, ENSG00000277422, ENSG00000259867, WEE1, C18orf63, PLIN4, RPL31P10, AOC1, PLCL2, ENSG00000258017,
ENSG00000224412, PDGFRA, RNA5SP139, ENSG00000105889, C1QTNF9B, ENSG00000188280, EGFL8, SRRM1, AP005329.3, GTF2IP12, ZSCAN5A, OR51F4P, AC011611.2, ENSG00000279473, CHST1, RAB11FIP3, ENSG00000275029, CA8, CTC1, ENSG00000259372, FGF12-AS2, ENSG00000256349, MGAT3, AF067845.4, AL355490.2,
Z99774.1, RN7SL498P, PAEP, ENSG00000282995, HNRNPLL, ENSG00000259917, ENSG00000235058, HOXB6, TRBJ2-7, PALS1, CD5L, AHSA1, ING2, GET3, IGF2BP1, SEMA6B, DMAC2, GLIPR1, LOC124900246, STRIP1, AC068025.1, RNF103-CHMP3, NME1, GPATCH3, KCNK13,
AC087280.2, ZNF280A, FN1, ENSG00000260742, SRD5A3, PTDSS2, EIF1, AL031432.3, ENSG00000231956, PDLIM5, ENSG00000250529, FBXW7, STAT5B, SPATA8-AS1, ENSG00000257921, ENSG00000260806, DLD, ZBED11, NRG3, TRAV6, ANXA2R-AS1, SACK1F, MCAT, CHCT1, TMEM98,
TBX6, ZFR2, AL136361.1, ZFYVE21, KHDRBS3, GPT2, DYM, TNFAIP1, RBM47, GNAO1-DT, TBC1D17, DUSP8, AC092745.1, MTSS2, ENSG00000256420, FPR1, LINC01149, MPZ, COX17, SNX31, ENSG00000256377, CFAP95, CTNNB1, ASB6, EVI2A,
LOC100128770, NAT1, TCN1, RNA5SP237, GVINP1, LOXL3, ENSG00000215464, DDR2, LOC124902453, GTF2IRD1P1, VPS8, AC078846.1, VKORC1, PIPOX, ATP7B, MYL4, AC073957.2, BALR6, ENSG00000277598, MT-ND1, AC015712.1, QTMAN, LOC124900558, S100A9, ENSG00000279161,
CAPZB, PRDM5, AC239799.1, SHPK, NIPA2, C2CD2, FAM124A, MSMO1, BTRC, ENSG00000187695, ENSG00000279700, BTBD9, ENSG00000158169, CLCN2, ENSG00000249650, ARHGDIG, PLK4, RPL17P43, WDR41, ENSG00000226564, MND1, MTND4LP5, ENSG00000263020, EPAS1, IGKJ4,
PI4KA, NOL6, PYGL, TAMM41, AC079907.1, HTT-AS, NBEAL2, PIERCE1, AANAT, TFF3, VPS51P1, XK, AL121970.1, GTSF1, AC098850.2, BBS2, DERL1, TTC28, SH2D7, AC011363.1, ERN1, AC008659.1, GPR3, SEPTIN7, ENSG00000269476,
PON1, HOXA6, AC018926.2, RAD51AP2, MOCS3, FANCB, TMEM131L, ATF6-DT, TSPAN33, KISS1R, LOC105274304, ENSG00000227492, AC145124.1, RPL23AP79, KCTD12, SNRPD1, CSNK1G1, L2HGDH, ENSG00000279743, SLAIN2, ENSG00000232098, TBC1D8B, NR2F2, KCTD17, ZNF343,
SERP1, AC022726.1, RORA, ARHGAP31-AS1, THOC3, RNASE11, MTX3, GALNT10, ELMO1-AS1, ZSCAN9, TRBJ1-4, MAK, MIR3928, PDPR2P, CCDC106, PEBP4, NFIC, GGT6, LOC102724023, GALNS, RCOR1, SRGAP2C, ZBBX, NF2, GUSBP12,
HORMAD1, PGBD3P4, LECT2, ENSG00000233908, SPA17, SMIM1, OSBPL8, FEM1C, LRTM2, C12orf43, ACSL1, BIVM, ENSG00000277108, KRABD3, LINC02980, SLC35F6, ENSG00000225938, CENPCP1, GGPS1, H1-5, CSF2, COL22A1, GGCT, AC093424.1, RPL10AP6,
ADAM6, SACS, MYCBP2-AS1, LOC100129616, DEPDC1, PSMC6, EBI3, RPL31P54, ENSG00000272752, ZBTB11-AS1, TIPRL, AC009065.6, AC073842.1, EIF2B5, UTP23, CCNA2, AC113189.1, UNC119B, TTC38, ARHGEF40, IL18R1, ENSG00000241889, GSN, UBE2Q1, ENSG00000230138,
UBE2A, FAM217B, RPL21P130, FKRP, SERTAD3, AC016588.1, GTSE1-DT, LOC124900339, ENSG00000234713, NCAN, CP, SOD2, GADD45G, MYORG, ENSG00000227616, AC012676.3, ENSG00000280331, ENSG00000267340, ENSG00000124224, EIF3J-DT, BACH2, CA12, ENSG00000259246, LKAAEAR1, RAPSN,
ZNF430, CORO1B, ACTA2, SECISBP2, ENSG00000261416, BIRC6, PRELID3A, SAMD10, VPS33A, WDR5B-DT, GK3, MIDN, CCNH, CLEC2B, NKG7, KCTD11, CEACAM16-AS1, DTNB, PLCG1, SLC6A13, ENSG00000259522, EDRF1-AS1, VPS33B, MIR210, PITX2,
SLC16A12-AS1, TIMELESS, RABEP2, DPCD, TMEM184B, CTNNA1, CD2, TRNAU1AP, BCAR1, S1PR3, LINC02014, AC092687.2, IRAK3, FXN, DNTTIP1, SERBP1, THAP9, ENSG00000223745, AP001025.1, LOC124904806, ENSG00000267121, MIR663B, PPATP1, CLN6, ENSG00000260992,
GOLM2, LERFS, OR52R1, TCEAL4, ENSG00000251583, ENSG00000244301, TPPP2, ENSG00000231167, TRBV9, GFAP, ENSG00000230035, FBXO32, ENSG00000245112, ZMYND10, ENSG00000267036, TENT5C-DT, AC005387.2, ENSG00000242953, TTC7A, KANK1-AS1, PAX2, HYMAI, FAM9C, ENSG00000223813, HYCC2,
RIMS2, ENSG00000237525, GPR19, TMEM255B, PTPRT-DT, CLYBL, HIVEP2, LOC339966, ZNF146, LINC00484, AC105390.1, SLAMF8, KCNH3, ANKRD33BP1, SLC17A9, SMARCB1, MIR1538, MAST1, ENSG00000225205, PTPRC, AP002856.3, ZNF565, AL513314.1, HCG11, C2orf48,
ADGRL2, SUN3, ENSG00000280153, ENSG00000264589, ENSG00000262420, AC021242.3, NARS1P2, AC040174.1, ZNF132, OPA3, DPY19L3, UBC, SV2A, AP001267.2, MIR6745, RPL31P7, FAM149A, NMI, RHOB, KRTCAP3, FRMD6, SWAP70, ENSG00000251298, TRPM7, DHFR,
LINC02519, ACER3, EPRS1, ENSG00000272801, ENPP7P8, PDSS1, C16orf46, ENSG00000233966, PEAK3, AC092127.1, MNMIP1, COSMOC, AC005332.1, ENSG00000225513, ZNF195, PDZD7, ITPR2, NANS, SMKR1, SLC25A24, COXFA4L2, SDR39U1, AC006547.2, ENSG00000249780, PHPT1,
ENSG00000204529, PADI2, CYTL1, LAIR1, ARTN, TMEM94, NCOR2, TARBP2, RFX2-AS1, PCSK2, AL121890.3, ACYP2, MRPS21, HPF1, PCOLCE, KLK8, AC090527.3, ENSG00000226886, ENSG00000265794, SPRYD7, ZP3, RBBP8NL, TIAM2, ZNF517, ARHGAP11B-DT,
ENTREP1, C11orf87, TUBGCP6, DYNC1LI2, MIR1238, GATM, ENSG00000226819, SNX10-AS1, MRGPRE, ZNF257, ISYNA1, ENSG00000229830, DPY19L3-DT, SERPINB8, STX10, ERLIN1, AL022724.2, TOE1, AK1, LINC01694, ENSG00000227215, ENSG00000244239, AC245884.10, VPS13B, UBN1,
CKLF, LRRC2, PRKCB, PIGA, ENSG00000250347, LINC00543, RNU6-136P, AGO4, RTF1, ENG, AC026770.1, HS3ST6, PEX14, ATF7IP2, LIG4, WDR86, ENSG00000237438, ST7L, TAGAP-AS1, ENSG00000179342, AC122688.2, TMOD3, UST, KMT2C, AC092171.4,
CDH19, YWHAQ, ENSG00000281937, ENSG00000206120, ENSG00000228037, AFG3L1P, POU3F1, VTRNA2-1, NEMP1, MIR4521, ENSG00000256943, LINC02987, GLRA2, SETD2, ENSG00000126861, ENSG00000253631, SPN, PRKD3-DT, WRN, UBE2D3, FAUP4, PTGS1, PDE6B, STOML1, ENSG00000223843,
CPNE6, SKA2, SQLE, HMGCL, TNPO1, FAM229A, TANK, PPP1R18, VEZT, DOK6, CCNL2, MEI1, CYP4F8, MIR6737, AL021707.5, DDX11L5, ENSG00000236539, ENSG00000240490, SNCAIP-AS2, APOBEC3G, IGLV9-49, ENSG00000232409, ARMCX5, RNF114, AL691403.2,
CHTF8, ENSG00000229782, ENSG00000229289, MYH9, EIF4B, SLC67A1, ENSG00000271040, AC011445.1, SNORA1, PKP1, NUCB2, CLNK, COA6, B3GNT4, PDIA4, PCED1A, RNU6-1175P, CUL9, UBE2T, SEPHS2, H3C6, MSI2, RPS24, C5orf22, ECE1-AS1,
COX6B2, ZNF629, NAPEPLD, CLCN6, ZNF852, MIR5590, TENT5C, ENSG00000259650, CHEK2, ENSG00000215296, MIR1258, ENSG00000278982, METRN, RN7SL623P, SOWAHC, SYPL1, STAG2, NXPH3, ENSG00000279791, STC2, SIX3-AS1, ENSG00000256948, CDH2, SAXO5, FAM149B1P1,
ENSG00000232369, LGR4-AS1, H2BC8, LMBR1L, TEX56P, RNU5D-1, HERC3, NUP160, ENSG00000279813, MIR3202-2, LSM14B, AL162258.2, SLC35B1, ENSG00000275613, TRAPPC9, CBX5, KRTAP12-3, NDUFAF2P1, MAGEA12, AC007950.2, LSM7, VEGFA, ENSG00000253720, CFAP69P1, E2F3,
EPHA1, SLC30A6-DT, PARP11, ANKRD9, MIR132, LINC01686, RNA5SP19, THSD7B, MIR6768, LOC124904890, TOM1L2, ERBB2, CDHR3, NCLN, ITGB1BP1, AKAP9, VPS28, CEACAM7, ENSG00000236255, MIR99B, EGR3, ROBO2, AL359237.1, ENSG00000241913, SCGN
